Organism: Homo sapiens
Source: Enrichr library Orphanet Augmented 2021
Set type: genes associated with a disease
Resource: http://www.orphadata.org/

Genes (104):
AADAT ADGRA3 ADGRL2 AMOTL1 AMOTL2 ANK2 ANTXR1 ARHGEF25 BOC CACNA2D1 CAP2 CHST3 COL5A2 CPE DAB2IP DDAH1 DIXDC1 DPYSL3 DST DZIP1 EFNB3 ENAH EPB41L1 ETV1 FAM171B
FAT1 FBXL7 FERMT2 FGFR3 FIGN FKBP10 FNDC4 FZD7 GJA1 GLI2 GLI3 GNG12 GPC1 GPC6 GPR161 GSTA4 HSPA12A ID4 IGFBP5 ITSN1 KCTD3 KIF7 KIRREL1 LAMB1 LARP6
LIFR LRCH2 LRP4 LRP6 MAGI1 MAP1B MEIS3 MEX3A MID1 MMP16 MPDZ MTSS2 MYH10 NCKAP1 NCS1 NES NFATC4 NR2F1 OBSL1 PCDH18 PCDHB10 PCDHB15 PDZRN3 PFN2 PTN
PTPN21 PTPRG RAI14 RASSF8 RBFOX2 ROBO1 SCARA3 SLIT2 SMARCA1 TANC1 TBC1D16 TCAF1 TCF12 TEAD1 TENM3 TJP1 TLN2 TMEM47 TRIM2 TSPAN11 TUBB2B TUSC3 TWIST1 YAP1 ZFHX4
ZFYVE9 ZIC1 ZIC4 ZNF423

Gene list: Isolated brachycephaly ORPHA:35099
